Organism: Sus scrofa
Source: Gene Ontology annotations
Aspect: biological process
Evidence codes: IEA electronic annotation

Genes annotated directly (1):
- CYP2D6 (cytochrome P450 family 2 subfamily D member 6): involved in, IEA

GO term: coumarin metabolic process
The chemical reactions and pathways involving coumarins, compounds derived from the phenylacrylic skeleton of cinnamic acids.
Identifier: GO:0009804
Synonyms: coumarin metabolism
Parent terms: is a phenylpropanoid metabolic process
